# NPAS3 (neuronal PAS domain protein 3)

Organism: Homo sapiens
Source: ChEA3 tissue library, brain
Content: genes co-expressed with the factor in samples of this tissue

Co-expressed genes (300):
PTPRZ1, MIR9-1HG, TRIB2, QKI, FABP7, EDNRB, SEPTIN7, SOX9, LIFR, CHD9, SOX6, SLC1A3, GPM6B, REV3L, CCDC88A, HMGCS1, RAB31, ELOVL2, KAT2B, PAG1, FRYL, MEGF10, ABCC9, ITGB8, ASTN2,
NOVA1, MACF1, SPAG9, TNIK, SFT2D2, PON2, TTC3, NLGN1, ZBTB20, TAOK1, FAM171B, ARHGEF6, RNF19A, ARHGAP31, MYORG, ERBIN, DCLK2, DDX6, VPS13C, ITPRID2, HEATR5A, PDE4B, SLC15A2, DLG5, CLN5,
ADAMTS3, PJA2, APC, ARHGAP5, ZNF638, PPP1R12A, KLF12, SCD5, CAMK2D, ADAM9, SOS2, AL023806.1, HOPX, MT-CYB, KLHDC8A, PMP2, SEMA6D, NF1, LIMCH1, TOP2B, BIRC6, SACS, SRGAP2, SPRED1, ANKIB1,
RPAP2, ACOX1, ABAT, ARHGAP12, RUFY3, ADGRV1, MARCKS, OPHN1, MAP2, USP34, SPIRE1, ZSCAN30, RDH16, FER, DST, DENND4C, USP47, CAPS2, HTN1, GRIA1, ATP10B, DNAH6, DPY19L2, RHOJ, MED13,
SUB1, SPATA13, MPDZ, LRRN3, TRPS1, MAGI1, GAB1, NTRK2, ZNF532, ZNF436, SEMA6A, SHISA9, ZEB1, PTN, MAB21L3, BRD10, SORBS1, CA12, SPRY1, DUSP6, LRP4, KMT2C, ORC4, SNRPGP10, BNIP3L,
RP11-673C5.1, TIGD1, JMJD1C, TCF4, REXO1L1P, TRAPPC3L, RP11-124L9.2, PHLPP1, NEMF, RFX3, CREB5, ZC3H11D, DIP2B, EFCAB6, CFAP69, SNX13, KPNA5, ALK, CAND1, NHSL1, SDC3, ARHGAP21, NBPF19, RC3H2, RAPGEF2,
FRK, CACNB2, TCF12, FAT3, XAF1, RYR3, UGGT2, ETV5, ZNF736, CHL1, TMEM182, WDFY3, BAZ2B, NLGN3, RALGAPA1, CHST3, GNG2, RAP2A, ANKRD12, TMBIM6, SCHIP1, MIPOL1, PGAP1, WDR49, ABI2,
TECRL, KIF1B, WSCD1, EIF4G2, KANSL1L, DDX3X, SNTG1, RP11-484L7.2, ZMAT3, FOXG1, LHFPL3, ZNF471, ITPR2, CEP170, PCDH10, SLITRK2, PUS7L, PCDHA4, FSIP2, POTEC, CYSLTR1, SIPA1L1, DMXL1, DDR1, KCNN3,
ARAP2, AKR1B15, DMTF1, DDAH1, ARX, ZMYM2, ADGRB3, B3GALT1, SEMA5A, LDHAL6CP, RP1-76C18.1, WDPCP, ARHGAP15, TANC2, PARP15, CEP350, FAM241A, RB1CC1, TMEM212, SULT1B1, SNX14, ATM, KCNE4, TCAF2, SLC4A4,
SLC35A5, AGO3, DOCK7, RP11-749H20.3, RRAGD, LRRTM3, ATP13A4, ATP9B, SRD5A1, ERVW-1, LSAMP, SLC35F1, MAGI2, FZD3, ACSL3, WFDC11, NEK6, CDC42BPA, NBPF10, NTRK3, RTL6, ASB3, MORC4, ATXN1, PIK3C3,
MAP3K1, MAGED4B, DENND5B, MATR3, MLC1, GOLGB1, PTAR1, KIDINS220, GNAQ, SEPTIN11, BLOC1S6, GPR137B, TMEM170B, RNF180, TBL1XR1, ABCD3, TPH2, ROBO1, TMTC2, ZNF292, KIF5B, SRGAP2C, CEP192, ZMAT1, AP002962.1,
SCN3A, NLGN4X, ASH1L, SOD2, ZNF148, CFLAR, ADD3, FRMD4A, MTSS1, PCDH15, ZNF704, ANKRD36BP2, PRKD3, GTF2IP4, VPS13B, FAM184A, PDE4D, PHC3, VGLL3, ETV1, DNAJC10, HTN3, SHC4, PCDH9, EPHA3
